# parietal epithelium of maturing renal corpuscle

Organism: Mus musculus
Source: Alliance of Genome Resources curated wild-type expression
Aspect: anatomical structure

Genes expressed here (20):
- Egr1 (early growth response 1): (TS23, RNA in situ)
- Wt1 (WT1 transcription factor): (TS23, immunohistochemistry); (TS23, immunohistochemistry) PMID:18618131
- Col18a1 (collagen, type XVIII, alpha 1): (TS23, RNA in situ)
- Npr3 (natriuretic peptide receptor 3): (TS23, RNA in situ)
- Adamts1 (ADAM metallopeptidase with thrombospondin type 1 motif 1): (TS26, RNA in situ)
- Col4a5 (collagen, type IV, alpha 5): (TS23, RNA in situ)
- Podxl (podocalyxin-like): (TS26, RNA in situ)
- Stc2 (stanniocalcin 2): (TS23, RNA in situ)
- Ccdc198 (coiled-coil domain containing 198): (TS26, RNA in situ)
- Prodh2 (proline dehydrogenase (oxidase) 2): (TS26, RNA in situ)
- Sncaip (synuclein, alpha interacting protein (synphilin)): (TS23, RNA in situ)
- Osr2 (odd-skipped related 2): (TS23, RNA in situ)
- Pax2 (paired box 2): (TS23, immunohistochemistry); (TS27, immunohistochemistry)
- Slit2 (slit guidance ligand 2): (TS26, RNA in situ)
- Nek1 (NIMA (never in mitosis gene a)-related expressed kinase 1): (TS24, immunohistochemistry) PMID:25030234
- Cldn1 (claudin 1): (TS26, RNA in situ)
- Nphs2 (nephrosis 2, podocin): (TS26, RNA in situ)
- Sparc (secreted acidic cysteine rich glycoprotein): (TS23, RNA in situ)
- Tes (testin LIM domain protein): (TS23, RNA in situ)
- Cyp1b1 (cytochrome P450, family 1, subfamily b, polypeptide 1): (TS23, RNA in situ)

Identifier: EMAPA:27979
Parent terms: is a metanephros parietal epithelium; part of Bowman's capsule of maturing renal corpuscle
